Organism: Homo sapiens
Source: Rat Genome Database disease ontology annotations
Evidence codes: EXP inferred from experiment; IAGP association of genotype and phenotype; ISO sequence orthology; ISS sequence or structural similarity

Genes annotated directly (5):
- CLRN1 (clarin 1): IAGP from ClinVar PMID:28492532
- SIX1 (SIX homeobox 1): EXP from CTD; IAGP from ClinVar; IAGP PMID:15141091; 5 more
- SIX5 (SIX homeobox 5): EXP from CTD
- TFAP2A (transcription factor AP-2 alpha): EXP from CTD PMID:19685247
- EYA1 (EYA transcriptional coactivator and phosphatase 1): EXP from CTD PMID:12834866; IAGP from ClinVar; IAGP from ClinVar PMID:10429368; 19 more

Further genes annotated to more specific terms (5):
- GREB1L (GREB1 like retinoic acid receptor coactivator)
- GLO1 (glyoxalase I)
- KMT2D (lysine methyltransferase 2D)
- SCN5A (sodium voltage-gated channel alpha subunit 5)
- PAX1 (paired box 1)

Disease: branchiootorenal syndrome
A syndrome characterized by branchial arch anomalies (branchial fistulas, clefts, or cysts), hearing impairment, structural defects of the outer, middle, and inner ear, and renal abnormalities.
Identifier: DOID:14702
Synonyms: BOR syndrome; branchio-otorenal dysplasia; branchiootorenal dysplasia; BRANCHIOOTORENAL SPECTRUM DISORDERS; Branchio-Oto-Renal Syndrome; Branchio-Otorenal Syndrome
Parent terms: is a autosomal dominant disease; is a chromosomal disease; is a syndrome; is a Premature Aging; is a Multiple Abnormalities
Child terms with annotated genes: branchiootic syndrome (4); branchiootorenal syndrome 1 (2); branchiootorenal syndrome 2 (2); Otofaciocervical Syndrome 2 (1); Otofaciocervical Syndrome 1 (2); BRANCHIAL ARCH ABNORMALITIES, CHOANAL ATRESIA, ATHELIA, HEARING LOSS, AND HYPOTHYROIDISM SYNDROME (1)
